Decreased response to growth hormone stimulation test
Homo sapiens, Human Phenotype Ontology gene annotations

Insufficient responses to growth hormone (GH) provocation tests. GH deficiency is defined as a serum peak GH concentration less than 10 ng/mL on provocation with a combination of at least two separate stimulation tests.

Identifier: HP:0000824
Parent terms: is a Anterior hypopituitarism; is a Abnormal response to endocrine stimulation test
Child terms with annotated genes: Secondary growth hormone deficiency (15); Decreased growth hormone responses to growth hormone-releasing hormone challenge (4)

Genes with this phenotype in their diseases (119):
- ACP5 (acid phosphatase 5, tartrate resistant): Spondyloenchondrodysplasia (ORPHA:1855, very rare)
- ADAT3 (adenosine deaminase tRNA specific 3): Intellectual disability-strabismus syndrome (ORPHA:363528, occasional); intellectual disability-strabismus syndrome (OMIM:615286)
- ADNP (activity dependent neuroprotector homeobox): ADNP-related multiple congenital anomalies - intellectual disability - autism spectrum disorder (OMIM:615873, 5/46)
- AFF4 (ALF transcription elongation factor 4): Cognitive impairment-coarse facies-heart defects-obesity-pulmonary involvement-short stature-skeletal dysplasia syndrome (ORPHA:444077, occasional)
- ALMS1 (ALMS1 centrosome and basal body associated protein): Alstrom syndrome (OMIM:203800); Alström syndrome (ORPHA:64, occasional)
- ARNT2 (aryl hydrocarbon receptor nuclear translocator 2): Webb-Dattani syndrome (OMIM:615926, 2/2)
- BPTF (bromodomain PHD finger transcription factor): 17q24.2 microdeletion syndrome (ORPHA:529962)
- BRCC3 (BRCA1/BRCA2-containing complex subunit 3): Moyamoya angiopathy-short stature-facial dysmorphism-hypergonadotropic hypogonadism syndrome (ORPHA:280679, occasional)
- BTK (Bruton tyrosine kinase): isolated growth hormone deficiency type III (OMIM:307200, 2/4)
- CDKN1C (cyclin dependent kinase inhibitor 1C): IMAGe syndrome (OMIM:614732)
- CDON (cell adhesion associated, oncogene regulated): Midline interhemispheric variant of holoprosencephaly (ORPHA:93926, occasional); Lobar holoprosencephaly (ORPHA:93924, occasional); Alobar holoprosencephaly (ORPHA:93925, occasional); 1 more
- CEP57 (centrosomal protein 57): mosaic variegated aneuploidy syndrome 2 (OMIM:614114, 1/1)
- CHD7 (chromodomain helicase DNA binding protein 7): CHARGE syndrome (OMIM:214800)
- CRIPTO (cripto, EGF-CFC family member): Midline interhemispheric variant of holoprosencephaly (ORPHA:93926, occasional); Lobar holoprosencephaly (ORPHA:93924, occasional); Alobar holoprosencephaly (ORPHA:93925, occasional); 1 more
- CTSK (cathepsin K): Pycnodysostosis (ORPHA:763, frequent)
- DCAF17 (DDB1 and CUL4 associated factor 17): Woodhouse-Sakati syndrome (ORPHA:3464, very frequent)
- DISP1 (dispatched RND transporter family member 1): Midline interhemispheric variant of holoprosencephaly (ORPHA:93926, occasional); Lobar holoprosencephaly (ORPHA:93924, occasional); Alobar holoprosencephaly (ORPHA:93925, occasional); 1 more
- DLL1 (delta like canonical Notch ligand 1): Midline interhemispheric variant of holoprosencephaly (ORPHA:93926, occasional); Lobar holoprosencephaly (ORPHA:93924, occasional); Alobar holoprosencephaly (ORPHA:93925, occasional); 1 more
- DNAJC21 (DnaJ heat shock protein family (Hsp40) member C21): Shwachman-Diamond syndrome (ORPHA:811, very rare)
- DYRK1A (dual specificity tyrosine phosphorylation regulated kinase 1A): DYRK1A-related intellectual disability syndrome due to 21q22.13q22.2 microdeletion (ORPHA:268261, very rare)
- EFL1 (elongation factor like GTPase 1): Shwachman-Diamond syndrome (ORPHA:811, very rare)
- EIF2S3 (eukaryotic translation initiation factor 2 subunit gamma): MEHMO syndrome (OMIM:300148)
- ESCO2 (establishment of sister chromatid cohesion N-acetyltransferase 2): Juberg-Hayward Syndrome (OMIM:216100)
- FANCF (FA complementation group F): Fanconi anemia complementation group F (OMIM:603467, 2/3)
- FGF8 (fibroblast growth factor 8): Midline interhemispheric variant of holoprosencephaly (ORPHA:93926, occasional); Lobar holoprosencephaly (ORPHA:93924, occasional); Alobar holoprosencephaly (ORPHA:93925, occasional); 1 more
- FGFR1 (fibroblast growth factor receptor 1): Lobar holoprosencephaly (ORPHA:93924, occasional); Semilobar holoprosencephaly (ORPHA:220386, occasional)
- FLNB (filamin B): Boomerang dysplasia (ORPHA:1263, very frequent)
- FOXA2 (forkhead box A2): Combined pituitary hormone deficiencies, genetic forms (ORPHA:95494, frequent)
- FOXH1 (forkhead box H1): Midline interhemispheric variant of holoprosencephaly (ORPHA:93926, occasional); Lobar holoprosencephaly (ORPHA:93924, occasional); Alobar holoprosencephaly (ORPHA:93925, occasional); 1 more
- GAS1 (growth arrest specific 1): Midline interhemispheric variant of holoprosencephaly (ORPHA:93926, occasional); Lobar holoprosencephaly (ORPHA:93924, occasional); Alobar holoprosencephaly (ORPHA:93925, occasional); 1 more
- GeneID:105259599: Silver-Russell Syndrome 1 (OMIM:180860)
- GH1 (growth hormone 1): isolated growth hormone deficiency type IB (OMIM:612781, 5/5); isolated growth hormone deficiency type II (OMIM:173100, 1/1)
- GHRHR (growth hormone releasing hormone receptor): isolated growth hormone deficiency, type 4 (OMIM:618157)
- GHSR (growth hormone secretagogue receptor): short stature due to GHSR deficiency (OMIM:615925)
- GLI2 (GLI family zinc finger 2): Midline interhemispheric variant of holoprosencephaly (ORPHA:93926, occasional); Lobar holoprosencephaly (ORPHA:93924, occasional); Alobar holoprosencephaly (ORPHA:93925, occasional); 4 more
- GLI3 (GLI family zinc finger 3): Pallister-Hall syndrome (OMIM:146510)
- GMNN (geminin DNA replication inhibitor): Meier-Gorlin syndrome 6 (OMIM:616835)
- GNAS (GNAS complex locus): Pseudohypoparathyroidism type 1B (ORPHA:94089, very rare); Pseudohypoparathyroidism type 1A (ORPHA:79443, frequent); Pseudohypoparathyroidism type 1C (ORPHA:79444, frequent)
- GNB2 (G protein subunit beta 2): neurodevelopmental disorder with hypotonia and dysmorphic facies (OMIM:619503, 1/12)
- GRB10 (growth factor receptor bound protein 10): Silver-Russell syndrome due to maternal uniparental disomy of chromosome 7 (ORPHA:96182, occasional)
- GRM7 (glutamate metabotropic receptor 7): neurodevelopmental disorder with seizures, hypotonia, and brain imaging abnormalities (OMIM:618922, 1/11)
- HERC2 (HECT and RLD domain containing E3 ubiquitin protein ligase 2): Prader-Willi syndrome (OMIM:176270, very frequent)
- HESX1 (HESX homeobox 1): septooptic dysplasia (OMIM:182230); Hypothyroidism due to deficient transcription factors involved in pituitary development or function (ORPHA:226307, occasional); Combined pituitary hormone deficiencies, genetic forms (ORPHA:95494, frequent)
- IARS2 (isoleucyl-tRNA synthetase 2, mitochondrial): Cataract-growth hormone deficiency-sensory neuropathy-sensorineural hearing loss-skeletal dysplasia syndrome (ORPHA:436174, very frequent); cataract-growth hormone deficiency-sensory neuropathy-sensorineural hearing loss-skeletal dysplasia syndrome (OMIM:616007, 3/3)
- IGF2 (insulin like growth factor 2): Silver-Russell Syndrome 1 (OMIM:180860)
- KATNIP (katanin interacting protein): Joubert syndrome 26 (OMIM:616784)
- KDM6A (lysine demethylase 6A): Kabuki syndrome 1 (OMIM:147920, 1/1)
- KIAA0753 (KIAA0753): Joubert syndrome 38 (OMIM:619476, 1/2)
- KMT2A (lysine methyltransferase 2A): Wiedemann-Steiner syndrome (ORPHA:319182, frequent)
- KMT2D (lysine methyltransferase 2D): Kabuki syndrome 1 (OMIM:147920, 1/1)
- LEPR (leptin receptor): obesity due to leptin receptor gene deficiency (OMIM:614963)
- LHX3 (LIM homeobox 3): Hypothyroidism due to deficient transcription factors involved in pituitary development or function (ORPHA:226307, occasional); non-acquired combined pituitary hormone deficiency with spine abnormalities (OMIM:221750); Non-acquired combined pituitary hormone deficiency-sensorineural hearing loss-spine abnormalities syndrome (ORPHA:231720, very frequent)
- LHX4 (LIM homeobox 4): Hypothyroidism due to deficient transcription factors involved in pituitary development or function (ORPHA:226307, occasional); Combined pituitary hormone deficiencies, genetic forms (ORPHA:95494, frequent)
- MADD (MAP kinase activating death domain): deeah syndrome (OMIM:619004, 8/10)
- MAGEL2 (MAGE family member L2): Prader-Willi syndrome (OMIM:176270, very frequent); Prader-Willi syndrome due to paternal deletion of 15q11q13 type 2 (ORPHA:177904, frequent); Prader-Willi syndrome due to paternal deletion of 15q11q13 type 1 (ORPHA:177901, frequent); 1 more
- MAP2K2 (mitogen-activated protein kinase kinase 2): cardiofaciocutaneous syndrome 4 (OMIM:615280, 1/1)
- MKRN3 (makorin ring finger protein 3): Prader-Willi syndrome (OMIM:176270, very frequent)
- MKRN3-AS1 (MKRN3 antisense RNA 1): Prader-Willi syndrome (OMIM:176270, very frequent)
- MPDU1 (mannose-P-dolichol utilization defect 1): MPDU1-CDG (ORPHA:79323, occasional)
- NDN (necdin, MAGE family member): Prader-Willi syndrome due to paternal deletion of 15q11q13 type 2 (ORPHA:177904, frequent); Prader-Willi syndrome due to paternal deletion of 15q11q13 type 1 (ORPHA:177901, frequent); Prader-Willi syndrome due to maternal uniparental disomy of chromosome 15 (ORPHA:98754, frequent)
- NFKB2 (nuclear factor kappa B subunit 2): Deficiency in anterior pituitary function-variable immunodeficiency syndrome (ORPHA:293978, occasional); immunodeficiency, common variable, 10 (OMIM:615577, occasional)
- NKX2-1 (NK2 homeobox 1): brain-lung-thyroid syndrome (OMIM:610978, 1/2)
- NODAL (nodal growth differentiation factor): Midline interhemispheric variant of holoprosencephaly (ORPHA:93926, occasional); Lobar holoprosencephaly (ORPHA:93924, occasional); Alobar holoprosencephaly (ORPHA:93925, occasional); 1 more
- NPAP1 (nuclear pore associated protein 1): Prader-Willi syndrome (OMIM:176270, very frequent)
- OCA2 (OCA2 melanosomal transmembrane protein): Prader-Willi syndrome due to paternal deletion of 15q11q13 type 2 (ORPHA:177904, frequent); Prader-Willi syndrome due to paternal deletion of 15q11q13 type 1 (ORPHA:177901, frequent); Prader-Willi syndrome due to maternal uniparental disomy of chromosome 15 (ORPHA:98754, frequent)
- OTX2 (orthodenticle homeobox 2): syndromic microphthalmia type 5 (OMIM:610125, 4/6); Combined pituitary hormone deficiencies, genetic forms (ORPHA:95494, frequent)
- PCSK1 (proprotein convertase subtilisin/kexin type 1): Obesity due to prohormone convertase I deficiency (ORPHA:71528, occasional)
- PITX2 (paired like homeodomain 2): Axenfeld-Rieger syndrome type 1 (OMIM:180500)
- PLCH1 (phospholipase C eta 1): Alobar holoprosencephaly (ORPHA:93925, occasional)
- PNPLA6 (patatin like domain 6, lysophospholipase): Oliver-McFarlane syndrome (OMIM:275400, 6/6); Trichomegaly-retina pigmentary degeneration-dwarfism syndrome (ORPHA:3363, frequent)
- POLE (DNA polymerase epsilon, catalytic subunit): intrauterine growth retardation, metaphyseal dysplasia, adrenal hypoplasia congenita, genital anomalies, and immunodeficiency (OMIM:618336, 5/15)
- POLR3A (RNA polymerase III subunit A): Wiedemann-Rautenstrauch syndrome (ORPHA:3455, frequent)
- POLR3GL (RNA polymerase III subunit GL): short stature, oligodontia, dysmorphic facies, and motor delay (OMIM:619234, 2/3)
- POMC (proopiomelanocortin): Obesity due to pro-opiomelanocortin deficiency (ORPHA:71526, occasional); obesity due to pro-opiomelanocortin deficiency (OMIM:609734, very rare)
- POU1F1 (POU class 1 homeobox 1): Hypothyroidism due to deficient transcription factors involved in pituitary development or function (ORPHA:226307, occasional); Combined pituitary hormone deficiencies, genetic forms (ORPHA:95494, frequent)
- POU3F4 (POU class 3 homeobox 4): Xq21 microdeletion syndrome (ORPHA:1435, frequent)
- PREPL (prolyl endopeptidase like): myasthenic syndrome, congenital, 22 (OMIM:616224)
- PROP1 (PROP paired-like homeobox 1): Hypothyroidism due to deficient transcription factors involved in pituitary development or function (ORPHA:226307, occasional); Combined pituitary hormone deficiencies, genetic forms (ORPHA:95494, frequent); Non-acquired panhypopituitarism (ORPHA:90695, frequent)
- PSMD12 (proteasome 26S subunit, non-ATPase 12): 17q24.2 microdeletion syndrome (ORPHA:529962)
- PTCH1 (patched 1): Midline interhemispheric variant of holoprosencephaly (ORPHA:93926, occasional); Lobar holoprosencephaly (ORPHA:93924, occasional); Alobar holoprosencephaly (ORPHA:93925, occasional); 1 more
- PWAR1 (Prader Willi/Angelman region RNA 1): Prader-Willi syndrome (OMIM:176270, very frequent)
- PWRN1 (Prader-Willi region non-protein coding RNA 1): Prader-Willi syndrome (OMIM:176270, very frequent)
- RBM28 (RNA binding motif protein 28): ANE syndrome (ORPHA:157954, frequent)
- RFWD3 (ring finger and WD repeat domain 3): Fanconi anemia, complementation group W (OMIM:617784, 1/1)
- RNPC3 (RNA binding region (RNP1, RRM) containing 3): isolated growth hormone deficiency, type 5 (OMIM:618160, 3/3)
- RRAS2 (RAS related 2): noonan syndrome 12 (OMIM:618624, 1/9)
- SBDS (SBDS ribosome maturation factor): Shwachman-Diamond syndrome (ORPHA:811, very rare)
- SHH (sonic hedgehog signaling molecule): Midline interhemispheric variant of holoprosencephaly (ORPHA:93926, occasional); Lobar holoprosencephaly (ORPHA:93924, occasional); Alobar holoprosencephaly (ORPHA:93925, occasional); 2 more
- SIN3A (SIN3 transcription regulator family member A): 15q24 microdeletion syndrome (ORPHA:94065, occasional); chromosome 15q24 deletion syndrome (OMIM:613406)
- SIX3 (SIX homeobox 3): Midline interhemispheric variant of holoprosencephaly (ORPHA:93926, occasional); Lobar holoprosencephaly (ORPHA:93924, occasional); Alobar holoprosencephaly (ORPHA:93925, occasional); 1 more
- SLC29A3 (solute carrier family 29 member 3): H syndrome (OMIM:602782)
- SLC7A7 (solute carrier family 7 member 7): Lysinuric protein intolerance (ORPHA:470, very rare)
- SMC1A (structural maintenance of chromosomes 1A): Semilobar holoprosencephaly (ORPHA:220386, occasional)
- SNHG14 (small nucleolar RNA host gene 14): Prader-Willi syndrome (OMIM:176270, very frequent)
- SNORD115-1 (small nucleolar RNA, C/D box 115-1): Prader-Willi syndrome (OMIM:176270, very frequent)
- SNORD116-1 (small nucleolar RNA, C/D box 116-1): Prader-Willi syndrome (OMIM:176270, very frequent)
- SNRPN (small nuclear ribonucleoprotein polypeptide N): Prader-Willi syndrome due to paternal deletion of 15q11q13 type 2 (ORPHA:177904, frequent); Prader-Willi syndrome due to paternal deletion of 15q11q13 type 1 (ORPHA:177901, frequent); Prader-Willi syndrome due to translocation (ORPHA:177907, frequent); 1 more
- SOX3 (SRY-box transcription factor 3): intellectual developmental disorder, X-linked, with panhypopituitarism (OMIM:300123); X-linked intellectual disability with isolated growth hormone deficiency (ORPHA:67045, very frequent); Non-acquired panhypopituitarism (ORPHA:90695, frequent)
- SRD5A3 (steroid 5 alpha-reductase 3): SRD5A3-CDG (ORPHA:324737, occasional)
- STAG2 (STAG2 cohesin complex component): Alobar holoprosencephaly (ORPHA:93925, occasional); Semilobar holoprosencephaly (ORPHA:220386, occasional)
- STAT5B (signal transducer and activator of transcription 5B): growth hormone insensitivity with immune dysregulation 1, autosomal recessive (OMIM:245590, 1/1)
- STIL (STIL centriolar assembly protein): Midline interhemispheric variant of holoprosencephaly (ORPHA:93926, occasional); Lobar holoprosencephaly (ORPHA:93924, occasional); Alobar holoprosencephaly (ORPHA:93925, occasional); 1 more
- STX16 (syntaxin 16): Pseudohypoparathyroidism type 1B (ORPHA:94089, very rare)
- TBC1D32 (TBC1 domain family member 32): Alsahan-Harris syndrome (OMIM:621307, 1/1)
- TBCE (tubulin folding cofactor E): hypoparathyroidism-retardation-dysmorphism syndrome (OMIM:241410)
- TBCK (TBC1 domain containing kinase): TBCK-related encephalopathy-severe hypotonia-craniofacial dysmorphism syndrome (ORPHA:488632, very rare)
- TBX2 (T-box transcription factor 2): vertebral anomalies and variable endocrine and T-cell dysfunction (OMIM:618223, 1/4)
- TGIF1 (TGFB induced factor homeobox 1): Midline interhemispheric variant of holoprosencephaly (ORPHA:93926, occasional); Lobar holoprosencephaly (ORPHA:93924, occasional); Alobar holoprosencephaly (ORPHA:93925, occasional); 1 more
- THOC2 (THO complex subunit 2): X-linked intellectual disability-short stature-overweight syndrome (ORPHA:457240, occasional)
- TMCO1 (transmembrane and coiled-coil domains 1): craniofacial dysmorphism, skeletal anomalies, and impaired intellectual development 1 (OMIM:213980, occasional)
- TMEM67 (transmembrane protein 67): RHYNS Syndrome (OMIM:602152)
- TP63 (tumor protein p63): ectrodactyly, ectodermal dysplasia, and cleft lip-palate syndrome 3 (OMIM:604292); EEC syndrome (ORPHA:1896, occasional)
- VPS13B (vacuolar protein sorting 13 homolog B): Cohen syndrome (OMIM:216550)
- WASHC5 (WASH complex subunit 5): Ritscher-Schinzel syndrome 1 (OMIM:220210)
- WDR4 (WDR4 tRNA N7-guanosine methyltransferase non-catalytic subunit): Galloway-Mowat syndrome 6 (OMIM:618347, 1/2)
- YY1 (YY1 transcription factor): Gabriele-de Vries syndrome (ORPHA:506358, occasional)
- ZIC2 (Zic family zinc finger 2): Midline interhemispheric variant of holoprosencephaly (ORPHA:93926, occasional); Lobar holoprosencephaly (ORPHA:93924, occasional); Alobar holoprosencephaly (ORPHA:93925, occasional); 1 more
- ZNF148 (zinc finger protein 148): global developmental delay, absent or hypoplastic corpus callosum, and dysmorphic facies (OMIM:617260, 1/4)
- ZNF462 (zinc finger protein 462): Weiss-Kruszka Syndrome (ORPHA:502430, occasional)

Genes in whose patients this phenotype was looked for and not seen (1):
- SOX11 (SRY-box transcription factor 11): intellectual developmental disorder with microcephaly and with or without ocular malformations or hypogonadotropic hypogonadism (OMIM:615866, 0/1)

Further genes annotated to more specific terms (15):
PIK3CA, MEN1, CDH23, PDGFB, TERT, SUFU, AKT1, SMARCE1, NF2, AIP, BAP1, PRKAR1A, TRAF7, SMO, SMARCB1
